Organism: Candidozyma auris
Source: Gene Ontology annotations
Aspect: molecular function
Evidence codes: IEA electronic annotation

Genes annotated directly (2):
- B9J08_000875: enables, IEA
- B9J08_003626: enables, IEA

Further genes annotated to more specific terms (7):
- B9J08_000733
- B9J08_001386
- B9J08_003066
- B9J08_003611
- B9J08_005018
- CJI97_001218
- CNB1 (calcineurin regulatory subunit B)

GO term: protein phosphatase regulator activity
Binds to and modulates the activity of a protein phosphatase.
Identifier: GO:0019888
Parent terms: is a phosphatase regulator activity
Child terms with annotated genes: protein phosphatase inhibitor activity (5); calcium-dependent protein serine/threonine phosphatase regulator activity (1); protein phosphatase activator activity (1)
